MP:0002575 increased circulating ketone body level
Mus musculus, Enrichr library MGI Mammalian Phenotype 2017

Set type: genes associated with a phenotype

Genes (29):
Acacb, Adcyap1, Arrdc3, Bag3, Cltrn, Edn2, Epm2a, Ffar3, Fgf21, Rgs16, Glis3, Gpam, Hnf4a, Hprt1, INS, Insr, Klf15, Lmna, Ncor1, Oxct1, Pck1, Pdk4, Cd36, Scd1, Sod2,
Srebf1, Tnks, Txnip, Zbtb20
